Disease: Dermatographic urticaria
Species: Homo sapiens
Database: DisGeNET, all sources
UMLS: C0343065
Class: Disease or Syndrome

Score 0.1 to 0.3 (10):
- SERPING1 (serpin family G member 1)
- IL12A (interleukin 12A)
- IL12RB1 (interleukin 12 receptor subunit beta 1)
- IRF5 (interferon regulatory factor 5)
- POU2AF1 (POU class 2 homeobox associating factor 1)
- SPIB (Spi-B transcription factor)
- TNFSF15 (TNF superfamily member 15)
- TNPO3 (transportin 3)
- PIGT (phosphatidylinositol glycan anchor biosynthesis class T)
- MMEL1 (membrane metalloendopeptidase like 1)

Score below 0.1, mostly text-mined (2):
BDNF, CD63
